Organism: Homo sapiens
Source: Rat Genome Database disease ontology annotations
Evidence codes: EXP inferred from experiment; IAGP association of genotype and phenotype; IEP expression pattern; ISO sequence orthology

Genes annotated directly (19):
- ARID1A (AT-rich interaction domain 1A): IAGP from ClinVar PMID:25741868
- CCL11 (C-C motif chemokine ligand 11): IEP PMID:11991282
- CFTR (CF transmembrane conductance regulator): IAGP PMID:10767489 | susceptibility, IAGP PMID:15463907
- CTLA4 (cytotoxic T-lymphocyte associated protein 4): IAGP PMID:19386687
- CYP1A1 (cytochrome P450 family 1 subfamily A member 1): susceptibility, IAGP PMID:15928955
- CYP2E1 (cytochrome P450 family 2 subfamily E member 1): IAGP PMID:14593914
- EDN1 (endothelin 1): ISO PMID:18631350
- GC (GC vitamin D binding protein): susceptibility, IAGP PMID:12096683
- GSTM1 (glutathione S-transferase mu 1): IAGP PMID:15125256 | severity, IAGP PMID:9187680
- GSTT1 (glutathione S-transferase theta 1): susceptibility, IAGP PMID:15928955
- ICAM1 (intercellular adhesion molecule 1): ISO PMID:19507274
- IL10 (interleukin 10): ISO PMID:19507274
- IL13 (interleukin 13): IEP PMID:14582911
- IL15 (interleukin 15): IEP PMID:11742275
- IL21R (interleukin 21 receptor): IAGP from ClinVar PMID:22235133
- MPO (myeloperoxidase): ISO PMID:11798689
- NOS2 (nitric oxide synthase 2): ISO PMID:19938219
- NPY (neuropeptide Y): EXP from CTD PMID:9731035
- VEGFA (vascular endothelial growth factor A): EXP from CTD PMID:19263519

Disease: Chronic Bronchitis
A subcategory of CHRONIC OBSTRUCTIVE PULMONARY DISEASE. The disease is characterized by hypersecretion of mucus accompanied by a chronic (more than 3 months in 2 consecutive years) productive cough. Infectious agents are a major cause of chronic bronchitis.
Identifier: DOID:9007651
Parent terms: is a chronic obstructive pulmonary disease; is a bronchitis
